# negative regulation of potassium ion export across plasma membrane (GO:1903765)

Organism: Mus musculus
Source: miEAA, GO Annotations indirect mature

microRNAs (2):
- mmu-miR-365-3p
- mmu-miR-124-3p
